hypomyelinating leukodystrophy 6
Mus musculus, Alliance of Genome Resources disease annotations

A hypomyelinating leukodystrophy characterized by infant or early childhood onset of delayed motor development and gait instability, followed by extrapyramidal movement disorders, progressive spastic tetraplegia, ataxia, hypomyelination, cerebellar atrophy, and atrophy or disappearance of the putamen that has material basis in heterozygous mutation in the TUBB4A gene on chromosome 19p13.

Identifier: DOID:0060798
Synonyms: H-ABC; HABC; HLD6; hypomyelinating leukodystrophy with atrophy of the basal ganglia and cerebellum; hypomyelination with atrophy of basal ganglia and cerebellum
Parent terms: is a autosomal dominant disease; is a hypomyelinating leukodystrophy
Evidence codes: IEA electronic annotation; TAS traceable author statement

Associated genes (1):
- Tubb4a (tubulin, beta 4A class IVA): implicated, TAS (Tubb4a<Jit>) PMID:35171680; TAS (Tubb4a<em1Avan>) PMID:32463361 | implicated via orthology, IEA based on TUBB4A (Hsa)
